# G protein-coupled receptor kinase activity

Organism: Homo sapiens
Source: Gene Ontology annotations
Aspect: molecular function
Evidence codes: IBA biological aspect of ancestor; IDA direct assay; IEA electronic annotation; IMP mutant phenotype; ISS sequence or structural similarity

Catalysis of the reaction: ATP + G protein-coupled receptor = ADP + G protein-coupled receptor phosphate.

Genes annotated directly (7):
- GRK1 (G protein-coupled receptor kinase 1): enables, IDA PMID:15946941; IEA
- GRK2 (G protein-coupled receptor kinase 2): enables, IDA (has input OXTR; part of desensitization of G protein-coupled receptor signaling pathway) PMID:14976224; IMP PMID:15102938; IDA (has input OXTR; part of desensitization of G protein-coupled receptor signaling pathway) PMID:16179383; IDA (has input C3AR1; part of desensitization of G protein-coupled receptor signaling pathway) PMID:21799898; 6 more
- GRK3 (G protein-coupled receptor kinase 3): enables, IDA (has input C3AR1; part of desensitization of G protein-coupled receptor signaling pathway) PMID:21799898; IDA (has input DRD2; part of desensitization of G protein-coupled receptor signaling pathway) PMID:33859231; IEA; ISS (part of desensitization of G protein-coupled receptor signaling pathway; has input C5AR1); 1 more
- GRK4 (G protein-coupled receptor kinase 4): enables, IDA (has input DRD1; part of desensitization of G protein-coupled receptor signaling pathway) PMID:16338988; IEA
- GRK5 (G protein-coupled receptor kinase 5): enables, IEA
- GRK6 (G protein-coupled receptor kinase 6): enables, IDA (has input OXTR; part of desensitization of G protein-coupled receptor signaling pathway) PMID:19423652; IEA; IBA
- GRK7 (G protein-coupled receptor kinase 7): enables, IDA PMID:15773913; IDA (part of negative regulation of opsin-mediated signaling pathway; has input UniProtKB:P04001) PMID:15773913; IDA (part of negative regulation of opsin-mediated signaling pathway; has input OPN1MW2) PMID:15773913; IDA (part of negative regulation of opsin-mediated signaling pathway; has input OPN1MW3) PMID:15773913; 1 more

Identifier: GO:0004703
Synonyms: G protein coupled receptor phosphorylating protein kinase activity; G-protein-coupled receptor phosphorylating protein kinase activity; GPCR phosphorylating protein kinase activity
Parent terms: is a protein serine/threonine kinase activity
Child terms with annotated genes: rhodopsin kinase activity (3)
